# GOBP_REGULATION_OF_MAP_KINASE_ACTIVITY

Organism: Mus musculus
Source: MSigDB 2026.2.Mm, GO biological process

regulation of MAP kinase activity

Members (119):
- Rgs14 (regulator of G-protein signaling 14)
- Cripto (cripto, EGF-CFC family member)
- Ptprc (protein tyrosine phosphatase receptor type C)
- Fem1a (fem 1 homolog a)
- Adipoq (adiponectin, C1Q and collagen domain containing)
- Syk (spleen tyrosine kinase)
- Pdgfrb (platelet derived growth factor receptor, beta polypeptide)
- Lime1 (Lck interacting transmembrane adaptor 1)
- Fgf18 (fibroblast growth factor 18)
- Maged1 (MAGE family member D1)
- Sfrp2 (secreted frizzled-related protein 2)
- Ptprj (protein tyrosine phosphatase receptor type J)
- Stk38 (serine/threonine kinase 38)
- Dnaja1 (DnaJ heat shock protein family (Hsp40) member A1)
- Pdgfb (platelet derived growth factor subunit B)
- Map2k6 (mitogen-activated protein kinase kinase 6)
- Nppa (natriuretic peptide type A)
- Il1b (interleukin 1 beta)
- Tpd52l1 (tumor protein D52-like 1)
- Ptk2b (PTK2 protein tyrosine kinase 2 beta)
- Ptpn6 (protein tyrosine phosphatase, non-receptor type 6)
- Akap13 (A kinase anchor protein 13)
- Tiam1 (T cell lymphoma invasion and metastasis 1)
- Gpr39 (G protein-coupled receptor 39)
- Iqgap1 (IQ motif containing GTPase activating protein 1)
- Spry4 (sprouty RTK signaling antagonist 4)
- Ksr1 (kinase suppressor of ras 1)
- Hmgcr (3-hydroxy-3-methylglutaryl-Coenzyme A reductase)
- Ptpn22 (protein tyrosine phosphatase, non-receptor type 22 (lymphoid))
- Paqr3 (progestin and adipoQ receptor family member III)
- Mst1r (macrophage stimulating 1 receptor (c-met-related tyrosine kinase))
- Sfrp5 (secreted frizzled-related sequence protein 5)
- Ptpn5 (protein tyrosine phosphatase, non-receptor type 5)
- Map3k11 (mitogen-activated protein kinase kinase kinase 11)
- Arhgef5 (Rho guanine nucleotide exchange factor 5)
- Pdcd4 (programmed cell death 4)
- Vangl2 (VANGL planar cell polarity 2)
- Trib1 (tribbles pseudokinase 1)
- Fgf1 (fibroblast growth factor 1)
- Sfrp1 (secreted frizzled-related protein 1)
- Ror2 (receptor tyrosine kinase-like orphan receptor 2)
- Fgd4 (FYVE, RhoGEF and PH domain containing 4)
- Il1rn (interleukin 1 receptor antagonist)
- Wnt5a (WNT family member 5A)
- Sash1 (SAM and SH3 domain containing 1)
- Axin1 (axin 1)
- Pik3cg (phosphatidylinositol-4,5-bisphosphate 3-kinase catalytic subunit gamma)
- Fgfr1 (fibroblast growth factor receptor 1)
- Map3k5 (mitogen-activated protein kinase kinase kinase 5)
- Fgf2 (fibroblast growth factor 2)
- Aida (axin interactor, dorsalization associated)
- Fzd5 (frizzled class receptor 5)
- Dtnbp1 (dystrobrevin binding protein 1)
- Fzd8 (frizzled class receptor 8)
- Ilk (integrin linked kinase)
- Trib2 (tribbles pseudokinase 2)
- Cdk5rap3 (CDK5 regulatory subunit associated protein 3)
- Hgs (HGF-regulated tyrosine kinase substrate)
- Htr2a (5-hydroxytryptamine (serotonin) receptor 2A)
- Erbb2 (erb-b2 receptor tyrosine kinase 2)
- Cd300a (CD300A molecule)
- Rasgrp1 (RAS guanyl releasing protein 1)
- Mapk8ip1 (mitogen-activated protein kinase 8 interacting protein 1)
- Cdk12 (cyclin dependent kinase 12)
- Nup62 (nucleoporin 62)
- Cav1 (caveolin 1, caveolae protein)
- Gab1 (growth factor receptor bound protein 2-associated protein 1)
- Psen1 (presenilin 1)
- Map4k2 (mitogen-activated protein kinase kinase kinase kinase 2)
- Zeb2 (zinc finger E-box binding homeobox 2)
- Trp73 (transformation related protein 73)
- Nf1 (neurofibromin 1)
- Dusp7 (dual specificity phosphatase 7)
- Dusp10 (dual specificity phosphatase 10)
- Tirap (toll-interleukin 1 receptor (TIR) domain-containing adaptor protein)
- Ajuba (ajuba LIM protein)
- Pdcd10 (programmed cell death 10)
- Tsc2 (TSC complex subunit 2)
- Map3k1 (mitogen-activated protein kinase kinase kinase 1)
- Nek10 (NIMA (never in mitosis gene a)- related kinase 10)
- Spry1 (sprouty RTK signaling antagonist 1)
- Fzd4 (frizzled class receptor 4)
- Prkcd (protein kinase C, delta)
- Lyn (Lyn proto-oncogene, Src family tyrosine kinase)
- Ceacam1 (CEA cell adhesion molecule 1)
- Ighe (Immunoglobulin heavy constant epsilon)
- Kras (Kras proto-oncogene, GTPase)
- Mapk8ip3 (mitogen-activated protein kinase 8 interacting protein 3)
- Map3k10 (mitogen-activated protein kinase kinase kinase 10)
- Ezh2 (enhancer of zeste 2 polycomb repressive complex 2 subunit)
- Map3k7 (mitogen-activated protein kinase kinase kinase 7)
- Tsg101 (tumor susceptibility gene 101)
- Csk (c-src tyrosine kinase)
- P2rx7 (purinergic receptor P2X, ligand-gated ion channel, 7)
- Nox4 (NADPH oxidase 4)
- Spry2 (sprouty RTK signaling antagonist 2)
- Tab1 (TGF-beta activated kinase 1/MAP3K7 binding protein 1)
- Tlr6 (toll-like receptor 6)
- Flt1 (FMS-like tyrosine kinase 1)
- Fgd2 (FYVE, RhoGEF and PH domain containing 2)
- Agt (angiotensinogen)
- Inppl1 (inositol polyphosphate phosphatase-like 1)
- Kit (Kit proto-oncogene receptor tyrosine kinase)
- Pik3r5 (phosphoinositide-3-kinase regulatory subunit 5)
- Traf2 (TNF receptor-associated factor 2)
- Gsk3b (glycogen synthase kinase 3 beta)
- Magi3 (membrane associated guanylate kinase, WW and PDZ domain containing 3)
- Mapk7 (mitogen-activated protein kinase 7)
- Ptpn1 (protein tyrosine phosphatase, non-receptor type 1)
- Kitl (kit ligand)
- Taok3 (TAO kinase 3)
- Trib3 (tribbles pseudokinase 3)
- Src (src proto-oncogene, non-receptor tyrosine kinase)
- Ager (advanced glycosylation end product-specific receptor)
- Fcer1a (Fc receptor, IgE, high affinity I, alpha polypeptide)
- Tnf (tumor necrosis factor)
- Pik3r6 (phosphoinositide-3-kinase regulatory subunit 6)
- Map3k4 (mitogen-activated protein kinase kinase kinase 4)
- Hipk3 (homeodomain interacting protein kinase 3)

Exact source: GO:0043405
